Compound: N-methyllaurotetanine
Species: Homo sapiens
Database: Probes & Drugs

Targets (6):
- DRD1 (dopamine receptor D1): cellular pActivity 6.43
- HTR1A (5-hydroxytryptamine receptor 1A): cellular pActivity 6.8
- HTR2B (5-hydroxytryptamine receptor 2B): cellular pActivity 6.49
- HTR5A (5-hydroxytryptamine receptor 5A): cellular pActivity 6.25
- HTR6 (5-hydroxytryptamine receptor 6): cellular pActivity 6.51
- HTR7 (5-hydroxytryptamine receptor 7): cellular pActivity 7.7
